Disease: catecholaminergic polymorphic ventricular tachycardia 4
Species: Saccharomyces cerevisiae S288C
Database: Alliance of Genome Resources disease annotations
Description: A catecholaminergic polymorphic ventricular tachycardia that is characterized by autosomal dominant inheritance and has material basis in heterozygous mutation in the CALM1 gene on chromosome 14q32.
Identifier: DOID:0060678
Synonyms: CPVT4; CVPT4
Parent terms: is a catecholaminergic polymorphic ventricular tachycardia
Evidence codes: IEA electronic annotation

Associated genes (1):
- CMD1 (calmodulin): implicated via orthology, IEA based on CALM1 (Hsa)
